# familial lipoprotein lipase deficiency

Organism: Homo sapiens
Source: Alliance of Genome Resources disease annotations
Evidence codes: IAGP association of genotype and phenotype; IEA electronic annotation

A familial hyperlipemia characterized by a deficiency of the enzyme lipoprotein lipase and the subsequent build up of chylomicrons and increased plasma concentration of triglycerides.

Associated genes (2):
- APOC2 (apolipoprotein C2): implicated via orthology, IEA based on apoc2 (Dre)
- LPL (lipoprotein lipase): implicated via orthology, IEA based on Lpl (Mmu) | implicated, IAGP PMID:1907278; IAGP PMID:16431216; IAGP PMID:9973300; 1 more

Further genes annotated to more specific terms (1):
- GPIHBP1 (glycosylphosphatidylinositol anchored high density lipoprotein binding protein 1)

Identifier: DOID:14118
Synonyms: Burger Grutz Syndrome; Burger-Grutz syndromes; C-II Anapolipoproteinemia; C-II anapolipoproteinemias; Essential Familial Hyperlipemia; essential familial hyperlipemias
Parent terms: is a autosomal recessive disease; is a familial chylomicronemia syndrome; is a Hyperlipoproteinemias
Child terms with annotated genes: familial GPIHBP1 deficiency (1)
